PMC5549907-pone.0182866.s003.xlsx-Down-regulated Unknown IRGs-Table S2 Down-regulated Unknown IRGs In Wild-Type PaKiT03 Cells After IFN-α3 Treatment
Homo sapiens, Enrichr library Rummagene signatures

Study: PMC5549907
Set type: gene sets mined from supplementary tables of open-access papers
Resource: https://rummagene.com/

Labelled down (39):
AHDC1, ANKS4B, ATOH8, CBX2, CHRM4, CHST3, DNAJB5, EFNA3, FAM131B, FHIP1A, FOXG1, FOXO6, GADL1, HNF4A, INHBB, INSYN2A, KCNA4, KIF26A, LRRC32, MEX3A, MOB3B, NOG, PAK5, PALM3, PGBD5,
PRKAR2B, RTL1, RXFP3, S1PR2, SERTAD4, SLC34A2, SS18L1, SYBU, TMEM200A, VEPH1, WNT2B, ZBTB7B, ZNF697, ZSCAN2
